Organism: Homo sapiens
Source: Harmonizome dataset DGIdb Drug Targets 2026
Set type: drug
Association: protein-drug associations by data aggregation and curation
Measurement: association by data aggregation

Genes (12):
CBFB RUNX1 TDP1 THRB KAT2A RECQL APEX1 HPGD POLK ALDH1A1 MAPT VDR

Gene list: FUMARPROTOCETRARIC ACID
Link: https://dgidb.org/results?searchType=drug&searchTerms=FUMARPROTOCETRARIC ACID
